Organism: Schizosaccharomyces pombe
Source: PomBase single-locus phenotype annotations

Genes whose perturbation gives this phenotype (11):
- csx1 (RNA-binding protein Csx1): csx1delta (deletion, cell growth assay) PMID:14633985
- prr1 (stress-responsive DNA-binding transcription factor Prr1): prr1delta (deletion, transcript expression level) PMID:12784644; prr1delta (deletion, transcript expression level) PMID:12221110
- cpc2 (40S ribosomal protein RACK1): cpc2delta (deletion, Chromatography) PMID:19625445
- tor1 (TORC2 serine/threonine protein kinase Tor1): tor1delta (deletion, transcript expression level) PMID:18235227
- mpr1 (histidine-containing response regulator phosphotransferase Mpr1): mpr1delta (deletion, transcript expression level) PMID:10940030
- pap1 (DNA-binding transcription factor, oxidative stress-responsive Pap1/Caf3): pap1delta (deletion, transcript expression level) PMID:11350071; pap1delta (deletion, transcript expression level) PMID:12855726
- sum3 (translation initiation RNA helicase Sum3): sum3+ (wild_type, Overexpression, transcript expression level) PMID:9832516
- sin1 (MAP kinase-interacting protein Sin1): sin1delta (deletion, transcript expression level) PMID:18235227
- atf1 (Atf-CREB family transcription factor Atf1): atf1delta (deletion, transcript expression level) PMID:11350071
- tps1 (alpha,alpha-trehalose-phosphate synthase (UDP-forming)): tps1delta (deletion, Northern assay) PMID:9729425
- sum1 (translation initiation factor eIF3i): sum1delta (deletion, transcript expression level) PMID:9560390; sum1+ (wild_type, Overexpression, transcript expression level) PMID:9560390

Phenotype: normal RNA level during cellular response to salt stress
A cell phenotype observed in the vegetative growth phase of the life cycle in which the amount of RNA measured in a cell during a cellular response to salt stress is normal (i.e. indistinguishable from wild type). Total RNA or a specific RNA may be affected.
Identifier: FYPO:0001486
Synonyms: normal RNA level during cellular response to salt stress during vegetative growth; normal transcript level during cellular response to salt stress
Parent terms: is a normal RNA level during vegetative growth
